# SOX1 (SRY-box transcription factor 1)

Organism: Homo sapiens
Source: ChEA3 tissue library, ovary
Content: genes co-expressed with the factor in samples of this tissue

Co-expressed genes (300):
BARHL2, GNGT2, GABRA5, FHL2, HSPB2, COCH, PRDM13, DUXAP4, TCP11, LA16C-349E11.1, NLRP10, CATSPERZ, NKX2-1, IL18, STAG3, ELOVL2, MAEA, NPW, RP11-79P5.3, HMSD, NEFH, RP11-561N12.6, LY6K, RP11-798K23.5, UBE2J1,
PLEKHG4, CTD-3162L10.5, RHOBTB3, RP11-45P15.2, OTOP2, ZNF714, RASGEF1C, OXTR, RFLNB, TRIM58, SFTA3, TMEM185B, AMOTL2, CRY1, ESX1, CORO1C, MYO1C, SEPTIN10, ANKRD20A10P, RP11-365O16.1, OR10A6, CTPS1, ANKRD63, UBE2G1, ACTN1,
BUB1, IL36R, XAGE1B, RP11-726G23.10, LIMA1, INPP4B, XAGE1A, HBQ1, NETO2, FABP5P7, RP11-788A1.1, RPL23AP97, PPME1, CCDC177, RNF145, PSMA2P3, OR2T8, CLIC4, MEIOC, RPRML, VN1R82P, RPL41P2, NEFHP1, HMGB3P13, PRSS21,
MPRIP, CDC7, CTD-2054N24.1, FAM241B, PM20D2, CSH2, TTL, PSG9, CEACAMP5, RASIP1, RAP1GAP2, MEI1, GS1-184P14.2, RP11-216M21.4, ZYX, UCHL1, LAYN, CCNYL2, COX6A1P2, CDK2, IGFBPL1, RP11-34P1.2, GALC, MRPS9, DPH3,
MAFA, RP1-186E20.1, STEAP1B, POGLUT3, SLC7A6, HSPA13, CTC-523E23.10, NCAPG2, DBF4, RPSAP71, RP11-215A19.2, OR7E19P, SLC25A24P1, SLC17A9, EZH2, SSTR5, QRFPR, GVINP2, MICOS10P3, PLAC8, CHRAC1, ZNF444P1, B4GALNT1, BEX1, PXN,
DUXAP6, HNRNPF, HS3ST3A1, RP11-673E1.3, NRK, ELOVL4, ANKRD13A, SMIM13, SLC25A3, IL7R, HSPA9P1, C9orf40, RP11-82H13.2, FBLN7, AP000936.1, MKRN2, PYGL, PSME3, CCN1, SOWAHC, CLIC4P3, RBM24, XXBAC-BCX105D18.9, CS, RP11-89K11.1,
FLNC, IQSEC3, SMPD4, RPP25, GINS3, FZD9, GTF3C4, FABP5, GKN1, JPH1, ZNF431, RPL36AP15, SYNCRIP, PTK2, OR7H1P, TMA16P1, SLC36A4, GOLGA8VP, ADARB1, MCAM, MRGPRF, PPIF, SLC16A1, CNMD, GTPBP4,
PRDM4, PAFAH1B1, FMN2, MBIP, SACK1G, TMEM263, HMGA1, MYL6P1, CRK, MYO7B, BEND3P1, CTCFL, RP11-187C18.4, PWP1, NCOR1P2, PRPF8, RP11-654E17.2, RNASEH1P2, CFL2, PTPRN2, KHSRP, ARL17A, SEMA3D, CTC-455F18.3, NDN,
HMGN2P6, ADK, MMP23B, SPRTN, RPA1, AD000091.3, MRPL30, LINC00265-2P, EXT1, ABCE1, RCC1, SHPK, GABRG3, UNG, NUP93, CTD-2073O6.1, TSPYL5, CSH1, FBXL6, RP11-529K1.3, EXOSC9, SLC52A2, HCFC1R1, RHOA, CGAS,
AC005042.2, GNAL, RNGTT, MTHFD1, SUPT16H, MED22, PSPC1P2, DENND2A, ULK4P3, AC108463.2, NKX3-2, LHX6, PA2G4, PICALM, NUP54, AJUBA, RBM17, SNAPC1, TNFRSF6B, CKAP4, RP5-1009N12.1, UHRF1, RFC2, PPT2, PPP1CC,
DUXAP8, GLRXP3, AC000041.10, BDNF, PRR11, RAD18, HNRNPA1P8, IPO5, DESI2, OXSR1, RP11-864J10.2, FDX1P1, TUBB4AP1, TMEM177, EEF1A1P6, HMGN2P15, ERVMER34-1, SYNGR3, RP11-133L14.2, AC091654.7, HSP90AA1, SCCPDH, RPL7AP10, PRMT5, GPR176,
PKMYT1, RP11-178A10.3, TFPI2, YWHAH, KRT18P47, C20orf141, AC073464.7, OR7E18P, DRD5P1, ELAVL2, DLAT, UTP4, FUBP3, PPAT, POU4F1, RAB23, EFNB1, PIGW, DNAJC6, EPHB1, VN1R81P, PRPS1, CDH24, TONSL, MGAT2
